Organism: Saccharomyces cerevisiae
Source: YeastEnrichr library GO Cellular Component 2018
Set type: genes annotated to a Gene Ontology cellular component

Genes (14):
- ARP7 (Arp7p)
- ARP9 (Arp9p)
- RSC9 (Rsc9p)
- RTT102 (Rtt102p)
- SFH1 (Sfh1p)
- SNF11 (Snf11p)
- SNF12 (Snf12p)
- SNF2 (SWI/SNF catalytic subunit SNF2)
- SNF5 (Snf5p)
- SNF6 (Snf6p)
- SWI1 (Swi1p)
- SWI3 (Swi3p)
- SWP82 (Swp82p)
- TAF14 (TATA-binding protein-associated factor TAF14)

Set: SWI/SNF complex (GO:0016514)
